Gene set: ATL2
Species: Homo sapiens
Database: Harmonizome dataset Pathway Commons Protein-Protein Interactions
Description: atlastin GTPase 2.  (NCBI Entrez Gene Database, 64225)
Link: http://www.ncbi.nlm.nih.gov/gene/64225
Set type: interacting protein
Association: protein-protein associations from low-throughput or high-throughput protein-protein interaction data
Measurement: association by data aggregation

Genes (14):
- BCAP31 (B cell receptor associated protein 31)
- YWHAZ (tyrosine 3-monooxygenase/tryptophan 5-monooxygenase activation protein zeta)
- COPB1 (coat protein complex I subunit beta 1)
- ARCN1 (archain 1 coat protein complex I subunit delta)
- ERGIC2 (ERGIC and golgi 2)
- COPB2 (coat protein complex I subunit beta 2)
- COPG1 (coat protein complex I subunit gamma 1)
- UBC (ubiquitin C)
- COPG2 (coat protein complex I subunit gamma 2)
- SIPA1L3 (signal induced proliferation associated 1 like 3)
- ARL6 (ARF like GTPase 6)
- COPA (coat protein complex I subunit alpha)
- COPE (coat protein complex I subunit epsilon)
- COPZ1 (coat protein complex I subunit zeta 1)
